ansulate commissure
Danio rerio, Alliance of Genome Resources curated wild-type expression

Brainstem commissure located immediately rostral to the interpeduncular nucleus. Many fibers in the tecto-bulbar tract cross the midline through the ansulate commissure. Referred to as the ventral tegmental commissure at embryonic stages, and is the only commissure to change names during development. From Neuroanatomy of the Zebrafish Brain.

Identifier: ZFA:0000618
Synonyms: Cans; commissura ansulata; ventral tegmental commissure
Parent terms: is a brainstem and spinal white matter
Aspect: zebrafish anatomy

Genes expressed here (2):
- creb1a (cAMP responsive element binding protein 1a): (Adult, immunohistochemistry) PMID:17531969
- mpz (myelin protein zero): (Adult, immunohistochemistry) PMID:21452240
